Gene set: BIOCARTA_SUMO_PATHWAY
Species: Mus musculus
Database: MSigDB 2026.2.Mm, BioCarta pathways
Description: Basic Mechanisms of SUMOylation

Members (6):
Sumo2, Sumo1, Sumo3, Ube2i, Uba2, Sae1
